# EHMT2

Organism: Homo sapiens
Source: miEAA, miRTarBase mature

microRNAs (5):
- hsa-miR-1-3p
- hsa-miR-17-5p
- hsa-miR-27b-3p
- hsa-miR-320b
- hsa-miR-615-3p
